Organism: Rattus norvegicus
Source: Gene Ontology annotations
Aspect: biological process
Evidence codes: IEA electronic annotation; IMP mutant phenotype; ISO sequence orthology

Genes annotated directly (10):
- Mir28 (microRNA 28): acts upstream of, ISO
- Cdkn2a (cyclin-dependent kinase inhibitor 2A): involved in, ISO
- Rbm10 (RNA binding motif protein 10): acts upstream of or within, ISO
- Il12a (interleukin 12A): involved in, ISO
- Bag1 (BAG cochaperone 1): involved in, IMP PMID:21808025
- Foxo1 (forkhead box O1): involved in, IMP PMID:19483080
- Pdcd4 (programmed cell death 4): involved in, IMP PMID:20357187
- Il12b (interleukin 12B): involved in, IEA; ISO
- Ifng (interferon gamma): involved in, ISO
- Stub1 (STIP1 homology and U-box containing protein 1): involved in, IMP PMID:21808025

Further genes annotated to more specific terms (13):
Mir24-2, Adcy10, Mir24-1, Mir140, E2f3, Mfn2, Mir125a, Grp, Sod2, Atf4, Mir1a-1, Mir1, Pparg

GO term: positive regulation of smooth muscle cell apoptotic process
Any process that activates or increases the frequency, rate, or extent of smooth muscle cell apoptotic process.
Identifier: GO:0034393
Synonyms: positive regulation of SMC apoptosis; up regulation of smooth muscle cell apoptosis; up-regulation of smooth muscle cell apoptosis; upregulation of smooth muscle cell apoptosis
Parent terms: is a positive regulation of muscle cell apoptotic process; is a regulation of smooth muscle cell apoptotic process
Regulates: positively regulates smooth muscle cell apoptotic process
Child terms with annotated genes: positive regulation of vascular associated smooth muscle cell apoptotic process (14)
